Transcription factor: ZNF514 (zinc finger protein 514)
Species: Homo sapiens
Database: ChEA3 tissue library, skin
Content: genes co-expressed with the factor in samples of this tissue

Co-expressed genes (300):
H2BC2P, C1QBPP1, CTD-2325A15.3, RP11-43D4.2, YWHAQP7, RP6-127F18.2, FAM227B, ATP8A2P2, RP11-678D18.1, RP11-325P15.1, THUMPD3P1, SSBP2, AKAP19, VPS8, ASTE1, RP11-403I13.4, RP11-614F17.1, LYPLA2P2, RPL32P26, RP11-175B9.2, SLC2A3P2, C17orf100, NEIL1, CTD-2160D9.1, CHD9,
ANKRD36, ZNF736P3Y, RP11-234P3.4, NT5CP2, FOXR1, RP11-484L7.2, KRT18P63, MAPRE1P1, ZBTB37, RLIMP1, NT5CP1, CXCR6, NKTR, ARMC12, RP11-463C14.1, HERC1, TIGD1, SETD2, RP11-487I5.4, RUFY3, RBM5, KHDC1L, ZBTB40, ZNF16, BLTP1,
RALGAPA1, ZNF417, SETDB2, RP11-1060J15.3, LONP2, ATP5MFP1, CA5B, SGK3, AP000347.2, TAS2R30, RP11-237P21.1, CARF, AKAP9, NOTCH2NLA, CRYBG3, FAM47E, RP11-346C16.1, RGPD5, RP11-397P13.7, NBAS, IGFL4, GLUD2, ELF2, CRBN, ASH1L,
KANSL1L, GIMAP2, LPAR6, RP5-984P4.1, AC007272.3, OR7E102P, NBPF10, AL049758.2, UTRN, GTF2IRD2B, CENPC, SYNE1, CCSER1, AC012513.4, AKAP13, STX17, IMMP1LP1, WDR7, ANKRD36B, N4BP2L2, CPLANE1, STK32A, CAP2P1, B4GALNT2, ABCA10,
GOLGA2P5, ARL14EP, NBPF12, MED23, MYO9A, METTL25, KDM3A, DMTF1, OR7E89P, AC008072.1, HMBOX1, SMG1P1, MON2, TAS2R12P, KMT2C, RP13-147D17.1, ZNF460, DMXL1, NBPF19, ABCA9, ATP8A1, MTR, DENND4C, CTD-2554C21.2, TAS2R1,
STARD9, PCM1, RP11-903H12.5, FRG2HP, ITPR2, BCAS3, AGO3, UNC80, FGD4, ATRNL1, SERPINA10, EPC1, SLC48A1, NIPBL, USP34, SMPD4P1, AOPEP, PEX11A, PLEKHA5, TRMT9B, TMEM243, SYNE2, RP11-367O10.1, C12orf76, ANKRD50,
ENPP7P5, RP11-571E6.4, ENOSF1, SNX19P3, CHL1, VPS13C, CEP68, LHFPL5, ANK2, NDUFS5P3, ZEB2, ZNF704, BRWD1, KMT2A, CEP350, GARRE1, KCTD10P1, RP11-145O15.2, AHCYL2, GALK2, MYCBP2, ZNF124, AC104058.1, ST3GAL6, CAPS2,
MKLN1, ZNF841, NALCN, ANKRD36C, RPL39P29, NAIP, HBP1, RP11-203I2.2, CFH, VPS13D, MPV17L, ANAPC5, SMG1P3, MCOLN3, LHFPL3, SFMBT2, TEX9, ASPA, SECISBP2, CH17-64J14.4, RO60, SMG1, RP11-705C15.2, UTS2B, FNTA,
TRPS1, CD300LD, ABCA6, SBF2, HMCN1, POU5F2, RP11-124L9.2, RP11-1023L17.1, LRRK2, OR7A19P, FMO5, BP-2171C21.6, GADL1, GALNT11, ATM, F5, CCDC50, ENPP7P8, CECR7, PHB1P12, TARBP1, RP11-107E21.1, VPS13A, PHC3, ZNF7,
GALR1, PLCZ1, CC2D2A, EFCAB5, ZNF441, CFL1P1, GOLGB1, PARGP1, TNRC6B, ERVW-1, KRT8P41, SCAF11, AC069063.1, CCDC125, CLASP2, RGPD6, CTD-2311M21.2, ADGRB3, BAZ2B, SMAD2, BIRC6, SLC2A5, RAPGEF6, PTAR1, ACOT11,
GABRR1, CDH19, CEP192, HINT2P1, SLC24A2, FRYL, ABCA8, RP11-9J18.1, KIDINS220, ARHGAP5, CPQ, HIBCH, METTL21AP1, ARID5B, APOL4, USP48, THADA, NBPF1, PIK3C3, GANC, PDLIM1P4, BMS1P17, RP11-344L21.1, GAPDHP60, RPL18AP7,
CTD-2146O16.1, AMN1, RP1-130G2.1, MRPS21P3, MBD5, RPL39P18, HPSE2, RDH16, RP11-453N18.1, MACF1, UBN2, ELMO1, ABCG2, MKRN5P, C4BPB, C9orf43, KCNB1, CCDC30, STAR, ABCA5, RP11-153M7.1, KCNA2, SNX19P2, ACSM2A, REV3L
